Organism: Bos taurus
Source: Gene Ontology annotations
Aspect: molecular function
Evidence codes: IBA biological aspect of ancestor; IEA electronic annotation

Genes annotated directly (1):
- KCTD8 (potassium channel tetramerization domain containing 8): enables, IBA

Genes annotated directly: enables, IEA (4):
GABRB1, GABBR1, GRM1, ADRB1

Further genes annotated to more specific terms (6):
CHRM3, CHRM4, GPR158, CHRM5, CHRM1, CHRM2

GO term: G protein-coupled neurotransmitter receptor activity
Combining with a neurotransmitter and transmitting the signal across the membrane by activating an associated G-protein; promotes the exchange of GDP for GTP on the alpha subunit of a heterotrimeric G-protein complex.
Identifier: GO:0099528
Synonyms: G-protein coupled neurotransmitter receptor activity
Parent terms: is a G protein-coupled receptor activity; is a neurotransmitter receptor activity
Child terms with annotated genes: G protein-coupled acetylcholine receptor activity (5); G protein-coupled glycine receptor activity (1)
